Pbld2
Mus musculus, miEAA, miRTarBase mature

microRNAs (3):
- mmu-miR-329-3p
- mmu-miR-362-3p
- mmu-miR-466i-3p
